microRNA set: GRAMD1B
Species: Homo sapiens
Database: miEAA, NPInter mature

microRNAs (16):
- hsa-miR-3198
- hsa-miR-29c-3p
- hsa-miR-432-3p
- hsa-miR-2110
- hsa-miR-4309
- hsa-miR-29a-3p
- hsa-miR-106a-3p
- hsa-miR-571
- hsa-miR-328-3p
- hsa-miR-767-3p
- hsa-miR-6835-3p
- hsa-miR-4294
- hsa-miR-4259
- hsa-miR-544a
- hsa-miR-92a-1-5p
- hsa-miR-29b-2-5p
